Disease: interstitial cystitis
Species: Saccharomyces cerevisiae S288C
Database: Alliance of Genome Resources disease annotations
Description: A condition with recurring discomfort or pain in the URINARY BLADDER and the surrounding pelvic region without an identifiable disease. Severity of pain in interstitial cystitis varies greatly and often is accompanied by increased urination frequency and urgency.
Identifier: DOID:13949
Synonyms: interstitial cystitides; painful bladder syndrome; ulcerative cystitis
Parent terms: is a cystitis
Evidence codes: IEA electronic annotation

Associated genes (5):
- TOR1 (phosphatidylinositol kinase-related protein kinase TOR1): marker via orthology, IEA based on MTOR (Hsa)
- CAK1 (cyclin-dependent protein kinase-activating kinase CAK1): marker via orthology, IEA based on Cdk6 (Rno)
- CDC28 (cyclin-dependent serine/threonine-protein kinase CDC28): marker via orthology, IEA based on Cdk2 (Rno)
- HOG1 (mitogen-activated protein kinase HOG1): marker via orthology, IEA based on Mapk14 (Rno)
- TOR2 (phosphatidylinositol kinase-related protein kinase TOR2): marker via orthology, IEA based on MTOR (Hsa)
